# Neuropeptides B and W receptors (NPBWR)

Organism: Homo sapiens
Source: HGNC gene groups

Members (2):
- NPBWR1 (neuropeptides B and W receptor 1)
- NPBWR2 (neuropeptides B and W receptor 2)

Identifier: HGNC group 242
Parent terms: subgroup of Peptide receptors
